Organism: Homo sapiens
Source: miEAA, HMDD precursor

microRNAs (16):
- hsa-mir-10a
- hsa-mir-137
- hsa-mir-139
- hsa-mir-144
- hsa-mir-145
- hsa-mir-146b
- hsa-mir-148b
- hsa-mir-17
- hsa-mir-183
- hsa-mir-199b
- hsa-mir-221
- hsa-mir-296
- hsa-mir-375
- hsa-mir-452
- hsa-mir-484
- hsa-mir-493

microRNA set: Carcinoma, Thyroid, Follicular
